Relations of Homo sapiens OR51E2 in curated interaction databases, through Pathway Commons

OR51E2 interacts with CALHM4 (IntAct/BioGRID) [PMID 28514442, 33961781]; CALML3 (IntAct/BioGRID) [PMID 26186194, 28514442]; DSG4 (IntAct/BioGRID) [PMID 26186194, 28514442, 33961781]; DUSP14 (IntAct/BioGRID) [PMID 26186194, 28514442, 33961781]; HEPHL1 (IntAct/BioGRID) [PMID 26186194, 28514442, 33961781]; HNRNPL (BioGRID) [PMID 28611215]; LRRC15 (IntAct/BioGRID) [PMID 26186194, 28514442, 33961781]; PROCR (BioGRID) [PMID 26186194]; S100A3 (IntAct/BioGRID) [PMID 26186194, 28514442, 33961781]; VSIG8 (IntAct/BioGRID) [PMID 26186194, 28514442, 33961781].